small intestine
Rattus norvegicus, TISSUES (Jensen lab), knowledge channel; confidence from 1 to 5

The part of the intestine that lies between the stomach and colon, consists of duodenum, jejunum, and ileum, secretes digestive enzymes, and is the chief site of the absorption of digested nutrients. The proximal portion of the intestine.

Identifier: BTO:0000651
Parent terms: part of intestine
Child terms with annotated genes: duodenum (2); ileum (1); jejunum (3)
Aspect: BrendaTissueOBO

Genes annotated directly: confidence 4, UniProtKB-RC (7):
Ip6k2, Slc7a8, Nmu, Hfe, Marchf2, Slc5a6, Slc13a1

Further genes annotated to more specific terms (6):
- Cdkl3 (cyclin-dependent kinase-like 3)
- Fabp6 (fatty acid binding protein 6)
- Guca2a (guanylate cyclase activator 2A)
- Gzmbl3 (Granzyme B-like 3)
- LOC108348323
- Mcpt10 (mast cell protease 10)
